# intermediate stratum of SC

Organism: Mus musculus (genes given as human orthologs)
Source: Harmonizome dataset Allen Brain Atlas Adult Mouse Brain Tissue Gene Expression Profiles
Set type: tissue
Association: gene-tissue associations by differential expression of gene across tissues
Measurement: gene expression by in situ hybridization

High expression (220):
EDEM3, WDR73, PLAC8L1, NETO2, SLC12A5, MTHFS, CALCRL, NPNT, ACTBL2, VN1R4, EDNRA, NR2E1, FAM162B, UBQLN2, GABRR2, ANGPT4, IGFALS, ANKK1, TMEM132C, OPLAH, PDE3A, RIPOR3, CYSLTR2, PCDH18, CXXC4,
ZNF692, MAB21L1, POFUT1, IFNA4, TSSK2, TMBIM4, YES1, SLC5A12, TMEM39A, PPP2R3A, FAM151B, PFKFB1, ABO, RNASE12, TRAF4, KHDRBS2, CDKL1, PRKAG3, ASIC4, GPR33, CACHD1, ELP4, SLFN12L, RASL12, EPHA10,
TKTL2, SMARCD3, KCND3, DZIP3, RNF111, MEOX1, NEUROD4, RUMY1, RAMP1, VEZF1, BNC2, GABRR1, ZNF467, EIF4EBP2, CRYBB3, TAS2R16, EPHB1, TTC28, RPL27, ZNF778, CCR10, C1orf53, PFAS, RNASE11, STAT5A,
GFOD2, KAT2B, TRPM7, PKHD1, VWC2, DYDC1, SPAG5, CABCOCO1, PRX, LYPD6B, SMCO1, SLX4IP, WASF3, OTOP2, PRPF4, LY6G6D, DDO, SP1, HGF, IGSF3, PTPMT1, GTF3A, GALNT14, CPEB2, OR11A1,
NEK3, KRT36, EPHB3, PLSCR5, PITX2, C2CD4C, SPO11, VAMP4, CHRNA9, NEU3, MEIOB, PLEKHN1, SEMA4D, CPLX3, SRSF11, NBAS, TRIM6-TRIM34, PAM, SEMA6A, MINPP1, EGFLAM, PTRHD1, TRUB1, ACTRT3, ATP7B,
FBXL7, ARID1B, OR6N1, IFT140, FSIP2, PDE8A, KRT81, SRPK3, SAMD11, TBC1D25, LLGL1, PPP1R35, PREX2, ZFP37, POU3F2, OTX2, AGO3, PHF7, OPHN1, STMND1, TXNDC8, FITM1, MICB, OR10P1, ZNF462,
FAM180A, PIGC, LRRC3C, MDGA2, COP1, VAMP7, PPA2, TUT4, FBXO7, DNAJC5B, OR4N5, PRDM11, KLF2, CYP7A1, OR1S1, CRYZL1, POLR3B, GPR34, ANKRD61, ZNF205, DNAJC4, MMP28, TLCD2, ASGR2, MORN2,
PAIP1, PHLDB2, WWTR1, HAUS5, AXIN2, LOC102723903, RASGRP2, ERMARD, PI15, ZBTB7A, PDCD2L, FARP1, POP7, ZNF787, PCDHB16, ADAM28, DNAJB7, TECR, TMEM170A, ARRB2, LY86, MRC1, VSIG10L, PDCD1, PRG2,
PAK4, LRIG3, NR1H3, TAF15, IFNGR2, IL2RA, DCPS, DHX36, TRIM10, CDKN3, PIK3CB, PPP3R2, PCM1, KRT71, LMF1, FERD3L, CDH19, SRD5A1, USP40, ANGPTL6

Low expression (327):
COQ8B CRTC2 MYBPC3 EARS2 ABHD2 TOR1A NEUROD1 HSD3B7 RAB3B SMG5 SYCE1 ACTN4 RETREG1 LRRIQ4 PCDHB14 C1QTNF6 NUF2 NUCB2 GCC2 NSMCE1 BHLHA15 RNPS1 AGFG2 ZFP42 BUB1
ENO4 CLPTM1L MYO5B TMEM9B STK4 PGLYRP3 GLS CFAP418 ZBTB14 NCSTN CXCL10 CLN3 FRZB YAP1 TMEM237 ZNF362 AP4M1 GGT1 LARP1 AIMP2 ACY3 CHCHD6 THOP1 DNAJA4 ZFAND5
ERAS EGF FEM1A KLHL15 KRAS NFU1 CDC42BPG CCND2 NAA16 C14orf180 EFHD1 GPR35 MCRS1 PRR15L MRPL30 GRIN3B IL4 RNF224 ACCS ADI1 CASS4 NTSR1 ALDH1L2 ZCCHC9 CHCHD5
KLHL25 LRP5 NKAIN2 CRH TP53INP1 DAPK2 ENOX2 ISLR2 MYOZ1 METTL6 FGD2 DPH7 B3GNT8 PNRC2 FBXO8 RNF167 GPC6 ENTPD8 ZBTB48 SMYD4 RCC1L IL16 FOXG1 TRMT6 NFIL3
PIBF1 GASK1A CARM1 MNX1 TMEM79 C19orf25 TADA2A SVBP TFF3 WEE2 ANXA7 FKTN TRAPPC3L SLC2A10 SERP1 WDR41 TOMM6 SPACA1 ZBED5 EPX APOL6 GABRP ABRA COL4A2 FBXO6
DNAJC16 ACVR1C COL4A4 DHCR7 CCRL2 ACOT8 RABL2A UPK3BL1 LMBR1L EIF2S1 LCLAT1 KICS2 PAX6 SMIM20 TM6SF1 DPEP1 DNAH2 ARF3 TSR3 SLC41A3 CEP41 EXOSC6 NT5DC2 TRMT10C FAM161A
F9 RPL7L1 MARVELD2 C19orf47 TMEM39B CSRNP2 GEMIN4 WNT4 WBP4 RPN1 ADM IL1A TTLL3 CLDN10 LMBRD1 UBE2G2 LYZL1 ENTPD5 PLBD1 C3orf38 LAD1 SUMO3 CA12 PLA2G2C PROZ
PKP2 ABCB11 F2 UPP2 TRAPPC5 SMIM8 EMG1 VPS54 CLDN8 CIB3 LCMT1 C1QTNF7 LRAT PALMD COMT RYR1 CRABP1 FBLIM1 CDC14B SYT4 RPS13 ZNF672 NAB1 ACADS PEX5
GNPDA1 EFCAB7 ABHD5 TRARG1 OMA1 CHIA TSPAN33 SLC26A8 MAPKAP1 IL17B HSF2 MRPL52 EFL1 CFAP65 AMDHD2 PAFAH2 DCAF10 PHOSPHO2 RPS6KL1 TMC1 ZP2 MAPK12 FBLN7 ZHX3 SRPX
MIA LINS1 FRG1 DNAH5 EEFSEC RGS1 PELI3 EMCN THRA STEAP4 ZNF148 EDDM3B TMEM185B MRPS12 TAP2 GMDS TEKT3 KCNMB4 JMJD8 ATG10 FHAD1 LAT FAM53A ZSCAN20 APOC2
GNAZ MEP1A RNF115 KPNA3 PROC USO1 RALA MRPL32 ZMAT5 MACIR RMND5B SLC68A1 PHF6 ADAM21 SLC25A35 RPA3 ADRB1 MCEE POLR2B ADAMTS20 CIAO2A P2RX3 BORCS5 DPM3 SLC10A7
YTHDF2 PRC1 CEP68 PLET1 DNASE2 TAS1R2 RIN2 DEPDC7 OPN1LW PAICS UGT1A3 ADH7 NMB ISY1-RAB43 MYPN LMX1B SOWAHA FNDC3B THUMPD1 ILKAP CNOT1 GET4 KMT5C KISS1 RWDD2B
NOL11 SERPINA1 LHX4 FGF6 PRSS23 UFSP1 ALX3 PRRC1 VPS72 NEK7 SRMS KRTAP13-2 NUP43 SPATA13 DERA RPS19 YBX1 PAX8 ACP2 SDR16C5 RUNX1 CDC34 MRGPRD DHRS11 OR2T8
DLX1 GSTA3
